Gene set: PMC9161486-13046 2022 2380 MOESM2 ESM.xlsx-Table 12-Z-scores Of LFQ Intensities For The E2F1 Targets Heatmap Figure 4C E2F1
Species: Homo sapiens
Database: Enrichr library Rummagene transcription factors
Study: PMC9161486
Set type: gene sets mined from supplementary tables of open-access papers
Resource: https://rummagene.com/

Genes (28):
- NCAPD2 (non-SMC condensin I complex subunit D2)
- BUB1B (BUB1 mitotic checkpoint serine/threonine kinase B)
- SMC4 (structural maintenance of chromosomes 4)
- RRM2 (ribonucleotide reductase regulatory subunit M2)
- RPA1 (replication protein A1)
- LIG1 (DNA ligase 1)
- PLK1 (polo like kinase 1)
- MSH2 (mutS homolog 2)
- PRIM2 (DNA primase subunit 2)
- MCM4 (minichromosome maintenance complex component 4)
- MCM3 (minichromosome maintenance complex component 3)
- NUP205 (nucleoporin 205)
- RFC2 (replication factor C subunit 2)
- MLH1 (mutL homolog 1)
- TRA2B (transformer 2 beta homolog)
- MCM2 (minichromosome maintenance complex component 2)
- TK1 (thymidine kinase 1)
- DIAPH3 (diaphanous related formin 3)
- AURKA (aurora kinase A)
- MCM5 (minichromosome maintenance complex component 5)
- DUT (deoxyuridine triphosphatase)
- LMNB1 (lamin B1)
- MCM6 (minichromosome maintenance complex component 6)
- NAP1L1 (nucleosome assembly protein 1 like 1)
- TRIP13 (thyroid hormone receptor interactor 13)
- HELLS (helicase, lymphoid specific)
- DNMT1 (DNA methyltransferase 1)
- MCM7 (minichromosome maintenance complex component 7)
